Organism: Homo sapiens
Source: miEAA, HMDD precursor

microRNAs (3):
- hsa-mir-183
- hsa-mir-140
- hsa-mir-21

microRNA set: Carcinoma, Tounge
